Organism: Homo sapiens
Source: DSigDB
Evidence: ChEMBL activity

Targets (3):
- EHMT2 (euchromatic histone lysine methyltransferase 2): Potency 562.3 nM
- KDM4A (lysine demethylase 4A): Potency 14125.4 nM
- TRPC5 (transient receptor potential cation channel subfamily C member 5)

Compound: 4,4'-Dithiodipyridine
